Granule cell precursor, Brain
Mus musculus, CellMarker 2.0

Papers: Mice with a conditional deletion of Talpid3 (KIAA0586) - a model for Joubert syndrome. The Journal of pathology 2019 (PMID 30924151)
Tissue: Brain
Condition: normal

Marker genes (1):
- Pax6 (paired box 6): experiment (PMID 30924151)
